Organism: Nakaseomyces glabratus CBS 138
Source: Gene Ontology annotations
Aspect: biological process
Evidence codes: IEA electronic annotation

Genes annotated directly: acts upstream of or within, IEA (11):
- CAGL0E01705g
- CAGL0G04741g
- CAGL0G06732g
- CAGL0H01309g
- CAGL0H02585g
- CAGL0J06402g
- CAGL0L06798g
- CAGL0L09273g
- ICL1 (isocitrate lyase 1)
- LYS21 (homocitrate synthase LYS21)
- MDH1 (malate dehydrogenase MDH1)

Further genes annotated to more specific terms (98):
- CAGL0K07788g
- CAGL0J10186g
- CAGL0D00528g
- CAR2 (ornithine-oxo-acid transaminase)
- GLK1
- CAGL0L00429g
- CAGL0I01276g
- CAGL0A03740g
- CYB2 (L-lactate dehydrogenase (cytochrome))
- LYS12 (homoisocitrate dehydrogenase)
- CAGL0K05027g
- CAGL0I09592g
- ARG8 (acetylornithine transaminase)
- CAGL0K10978g
- CAGL0J03894g
- CAGL0I10791g
- GLN1 (glutamate--ammonia ligase)
- FBA1 (fructose-bisphosphate aldolase FBA1)
- PEX13 (peroxin PEX13)
- CAGL0F08789g
- CAGL0D00176g
- CAGL0K01705g
- TRP1 (phosphoribosylanthranilate isomerase TRP1)
- CAGL0L10780g
- CAGL0E05610g
- CAGL0B03993g
- CAGL0I10923g
- HIS3 (imidazoleglycerol-phosphate dehydratase HIS3)
- CAGL0H03663g
- CAGL0J03124g
- PGI1 (glucose-6-phosphate isomerase)
- CAGL0I08987g
- CAGL0J07062g
- MET13 (methylenetetrahydrofolate reductase (NAD(P)H) MET13)
- CAGL0L10538g
- PYC1 (PYC1)
- PDC1 (indolepyruvate decarboxylase 1)
- CAGL0M12188g
- CAGL0L09108g
- VHR1
- CAGL0L11000g
- PEX7 (Pex7p)
- GCV1 (glycine decarboxylase subunit T)
- CAGL0J02970g
- CAGL0K03465g
- LYS9 (saccharopine dehydrogenase (NADP+, L-glutamate-forming))
- CAGL0C01573g
- BAT2 (branched-chain-amino-acid transaminase BAT2)
- ARO3 (3-deoxy-7-phosphoheptulonate synthase ARO3)
- CAGL0I05698g
- CAGL0L02035g
- ARO8 (bifunctional 2-aminoadipate transaminase/aromatic-amino-acid:2-oxoglutarate transaminase)
- GND1 (phosphogluconate dehydrogenase (decarboxylating) GND1)
- ADH2
- PEX11 (Pex11p)
- CAGL0J00649g
- SER2 (phosphoserine phosphatase)
- MET12 (methylenetetrahydrofolate reductase (NAD(P)H) MET12)
- MET15
- STR3 (cystathionine beta-lyase STR3)
- PEX1 (AAA family ATPase peroxin 1)
- PEX3 (Pex3p)
- CAGL0J10868g
- CAGL0F06875g
- MET6 (5-methyltetrahydropteroyltriglutamate-homocysteine S-methyltransferase)
- CBF1 (Cbf1p)
- PEX5 (Pex5p)
- CAGL0D04026g
- SHM1 (glycine hydroxymethyltransferase SHM1)
- CAGL0K12232g
- CAGL0M04499g
- IDP1 (isocitrate dehydrogenase (NADP(+)) IDP1)
- TRX2 (thioredoxin TRX2)
- LEU2 (3-isopropylmalate dehydrogenase)
- BAT1 (branched-chain-amino-acid transaminase BAT1)
- PEX6 (AAA family ATPase peroxin 6)
- CAGL0K11297g
- CAGL0E06138g
- CAGL0J04268g
- CAGL0J04664g
- CAGL0M11484g
- SHM2 (glycine hydroxymethyltransferase SHM2)
- CAGL0K00913g
- CAGL0I04444g
- TPI1 (triose-phosphate isomerase TPI1)
- VHT1
- ACP1 (acyl carrier protein)
- HIS1 (ATP phosphoribosyltransferase)
- CAGL0K05665g
- IDH1 (isocitrate dehydrogenase (NAD(+)) IDH1)
- GLT1 (glutamate synthase (NADH))
- HOM6 (homoserine dehydrogenase)
- PYC2 (pyruvate carboxylase 2)
- CAGL0F00253g
- PEX2 (ubiquitin-protein ligase peroxin 2)
- CAGL0B02794g
- CAGL0F06501g
- CAGL0J08316g

GO term: carboxylic acid metabolic process
The chemical reactions and pathways involving carboxylic acids, any organic acid containing one or more carboxyl (COOH) groups or anions (COO-).
Identifier: GO:0019752
Synonyms: carboxylic acid metabolism
Parent terms: is a oxoacid metabolic process
Child terms with annotated genes: sulfur amino acid metabolic process (11); arginine metabolic process (7); aromatic amino acid metabolic process (9); branched-chain amino acid metabolic process (5); monocarboxylic acid metabolic process (37); dicarboxylic acid metabolic process (14); carboxylic acid biosynthetic process (49); carboxylic acid catabolic process (11); uroporphyrinogen III metabolic process (1); tricarboxylic acid metabolic process (3); proteinogenic amino acid metabolic process (47); non-proteinogenic amino acid metabolic process (4)
